Organism: Homo sapiens
Source: miEAA, miRTarBase mature

microRNAs (2):
- hsa-miR-124-3p
- hsa-miR-516a-3p

microRNA set: SULF1
